Organism: Homo sapiens
Source: ChEA3 tissue library, breast
Content: genes co-expressed with the factor in samples of this tissue

Co-expressed genes (300):
ACSL4, MALT1, SPART, ANTXR2, TIPARP, FRMD6, STK17A, ZEB1, ITGB1, TGFBR2, CEP85L, SH3GLB1, SGCB, PRNP, CSNK1G3, SERINC1, DYRK3, SH3KBP1, NT5E, PPP3CC, CEP170, ZBTB38, KCTD9, CYLD, PLEKHA2,
CEP120, ABL2, PALM2AKAP2, FAT4, PMAIP1, RAPGEF2, CAVIN1, CAV1, FAS, EVI2A, ZC3H12C, GNG12, VEGFC, DNAJB4, KLF12, CYP2U1, ELL2, BIRC2, CLMP, SAMD8, TOPORS, ERBIN, YIPF5, CDC42EP3, CHM,
PDCD1LG2, DSE, SLC9A6, CREM, STK17B, PLCL2, NECTIN3, MTMR9, LUZP1, RP11-686D22.3, UBLCP1, FNDC3A, ITPRIP, BBS12, PIAS1, AHR, ANXA5, MAN2A1, EXT1, HRH1, TMX3, KATNAL1, HYCC1, STX2, DCBLD2,
EHBP1, RECQL, EOGT, PBRM1, RP11-686D22.2, SACS, RBM7, ZNF644, ETS1, SIRPB3P, LYPLA1P1, BMP2K, CCSER2, PIKFYVE, TICAM2, CRIM1, PHLDB2, RP11-654E17.2, RP11-539D10.1, ANXA1, DPYD, STAM, STXBP5, SLC5A3, ATP2B4,
SIRT1, LOXL2, SMURF2, OR2W1, QKI, FBXO30, SGTB, SLC71A1, TMED5, RP11-366M4.11, HEG1, PGGT1BP1, PARP4, OPTN, PAFAH1B1, PTPRG, MSN, TBC1D19, KIRREL1, CLDND1, KLHL2, ERAP1, IFNG, ITGA4, VAMP3,
RP11-446E9.1, TMEM245, SOAT1, CRYBG3, VIM, AP000295.9, RP11-686D22.7, SLFN12, DPYSL2, IMPA1, KDSR, RRAGC, MET, SLC25A46, SLC36A4, PCNX1, DNAJA1, WDR47, NFKB1, CD58, PIK3C3, NEK7, ZNF699, IQGAP1, AC013267.1,
TRBV5-6, CUL4B, SLK, TEAD1, CD69, HERC4, DENND5B, FAM13B, LRRC8C, EPG5, PHB1P13, ADAMTS12, SAMD9, AC013461.1, EVI5, DIS3, APBB1IP, OSBPL8, STAMBPL1, OTUD4, EPHA2, SMU1, STARD4, HMGB3P18, LRP12,
NPAT, UAP1, RPS3AP29, AXL, FMNL2, TASOR, SARAF, LPAR1, CHIC2, CLIC4, IFI16, CIMIP6, BDNF, ATP11C, OR1A2, SEPTIN10, MDFIC, PKN2, PPP2CB, RGMB, AL022237.3, KCNQ5, RP11-107K17.2, GPR174, MAP7D3,
DYNC1H1, BIVM-ERCC5, AIDA, IL21, IL2, PRRG1, OSBPL3, AZI2, SOS2, RP11-737O24.3, C1GALT1, CAST, RLF, WDR48, TRBV21-1, MAT2B, UBASH3B, TRAV8-1, TEX12, SLAIN2, SLC35G2, RFTN1, RBFOX2, SNX7, TRBV12-5,
ADORA2B, RASA1, CTNNAL1, EVC, HDX, PJA2, OSMR, AKT3, NCK1, B3GNT2, HSPH1, MXRA7, CCDC50, NKRF, RTN4, KLHL15, IL7R, GPX8, ATP10D, RP11-244H3.4, CTTNBP2NL, DOCK5, FOXE1, IFIT5, CSGALNACT2,
EXTL2, TLR4, CNTNAP3, GNG2, LIX1L, BBS7, KBTBD8, KLF6, YY1, RNF145, SPRED1, RAB8B, N4BP2, PLRG1, NDEL1, IGFL2, PRR16, HERC5, RP11-75L1.2, STAC, ETV1, MORC3, PTPN14, AC069063.2, HSD17B11,
ANKRD28, ANKRD13C, ABCA1, BACH1, BBX, CDCP1, TNPO1, NAMPT, GBE1, ATP2B1, TRPC1, TNFRSF10D, MICU3, ZC3HAV1, VGLL3, SLC39A14, ADAM9, PNMA2, PPATP1, ANKRD33B, WDFY1, CHST3, FHIP2A, ADRB2, FBXL3

Transcription factor: NR3C1 (nuclear receptor subfamily 3 group C member 1)
